Organism: Caenorhabditis elegans
Source: WormBase phenotype annotations

Genes whose perturbation gives this phenotype (1):
- upp-1 (Uridine and thymidine phosphorylase): (allele) WBPaper00031571

Phenotype: growth arrest response to 5 FU resistant
Animals grow well during or after exposure to 5-FU under conditions where control animals are growth inhibited.
Identifier: WBPhenotype:0001651
Parent terms: is a Fluorouracil resistant
